Organism: Homo sapiens
Source: Enrichr library Rummagene signatures
Set type: gene sets mined from supplementary tables of open-access papers
Resource: https://rummagene.com/

Labelled up (19):
- ADAMTS4 (ADAM metallopeptidase with thrombospondin type 1 motif 4)
- APIP (APAF1 interacting protein)
- CCL2 (C-C motif chemokine ligand 2)
- CDK2AP2 (cyclin dependent kinase 2 associated protein 2)
- CREBL2 (cAMP responsive element binding protein like 2)
- DDIT3 (DNA damage inducible transcript 3)
- DUSP6 (dual specificity phosphatase 6)
- ELP4 (elongator acetyltransferase complex subunit 4)
- GJB3 (gap junction protein beta 3)
- HSPH1 (heat shock protein family H (Hsp110) member 1)
- MANEA (mannosidase endo-alpha)
- PCGF1 (polycomb group ring finger 1)
- PEX7 (peroxisomal biogenesis factor 7)
- PGM5 (phosphoglucomutase 5)
- SDC4 (syndecan 4)
- SLC14A1 (solute carrier family 14 member 1 (Kidd blood group))
- SLC71A2 (solute carrier family 71 member 2)
- SYTL2 (synaptotagmin like 2)
- ZMYND11 (zinc finger MYND-type containing 11)

Gene set: PMC1831483-1476-4598-6-21.nxml--Up-regulated Genes
Study: PMC1831483
